# Age-related cortical cataract

Organism: Homo sapiens
Source: DisGeNET, all sources
Class: Acquired Abnormality

Score 0.3 or more (1):
- EPHA2 (EPH receptor A2)

Score below 0.1, mostly text-mined (8):
AKR1B1, GSTM1, GSTT1, LSS, ARC, HPGDS, SLCO6A1, GSTK1

UMLS: C2880562
